# hsa-miR-487a

Organism: Homo sapiens
Source: Harmonizome dataset TargetScan Predicted Nonconserved microRNA Targets
Set type: microRNA
Association: target gene-microRNA associations predicted using nonconserved miRNA seed sequences
Measurement: association by computational motif search

Genes (291):
IDI1, ZNF57, NUDCD2, ITGB1BP1, TMEM67, CEP72, RBM11, ZNF518A, PON3, ANXA4, STARD13, RIN2, MGARP, AGFG1, CCDC150, IFT80, LEPR, ZC3H7A, DNAJC19, GAPVD1, PDXK, EML6, LINC03122, PNPLA4, ZNF563,
IMPA1, PLAC8, TFAP2C, LRRCC1, BTG2, CRLF3, UBA6, LDB2, TMEM242, CDH19, LYLDT1, IRF6, RFTN2, OR7D2, CALHM5, IBTK, TAF2, LEKR1, NEK4, RBM7, ZMYM5, ZYG11A, VTI1B, SIRPB1, PDHX,
PRPSAP2, BRWD1, CCNL2, MARCHF1, NUDCD1, SERAC1, NUDT19, CRBN, ANKRD50, DCLRE1C, CFAP263, SRSF11, CWF19L2, CCDC50, DEGS1, NID1, LOC100130357, AP1AR, RFC5, GALNT18, TMEM68, RP1, NT5DC3, RDX, AHR,
ASTN1, ZNF780A, ULBP1, KCNH5, ZNF470, HNMT, KCNJ13, LRRTM2, SAP18, FUCA1, TOR1AIP2, PAG1, CPE, ROCK2, CRAT, SSR3, SELENOI, AMD1, ZNF280D, RAB4A, ADNP2, GABPA, MRO, GCA, ZNF568,
MORC4, MFSD8, ZC3H11A, PPM1B, CPOX, ALG14, FEM1C, ANKRD18A, BAAT, ZNF19, LRCH1, RAI2, CAAP1, ATP8B1, C17orf75, YPEL5, LRAT, HSPA13, TAF1, ACVR2A, USP34, SPTLC1, NEK3, AKIRIN2, GBE1,
SMIM15, PTPRR, JPH1, AMIGO2, PPP2R5E, TENT2, CHSY1, GC, SEPTIN8, USO1, NSD3, HECTD2, TRAK1, MYO1B, SCAF11, TDRKH, LNX1, SYNJ2BP-COX16, CHERP, HEXIM1, FAM13C, CEP192, GFPT1, COX16, OTC,
SMIM13, CCDC152, PHTF2, COBL, GALNT3, SWT1, PRMT6, GRIA4, ZNF567, CXCL12, P4HA3, MRS2, SMPX, ABCA13, RIT1, CFAP20DC, ZNF235, SULT1A2, PRTG, TMEM178A, ABCA8, PLEKHH1, ELAPOR1, ASCC3, TOGARAM1,
TBCCD1, GJB2, ABCG2, TPRG1, CD2AP, RLN1, DDX4, CRHBP, ZNF91, SLC16A9, KATNBL1, PANK1, CDK20, RGS5, VPS54, CAPRIN1, CCDC91, RHOA, CLCN6, RFX3, LRPAP1, GLRA3, TAC1, POLR3G, PHF21B,
METTL15, GORAB, SULT1A3, SULT1A4, KIF1B, ASPN, SPIN4, PCMTD2, AP1S3, CCR2, ABRACL, TSPYL4, NCKAP5, PSMG2, WDR64, ANO3, ABT1, SC5D, AICDA, GDA, FCHO2, LGR4, TMEM245, IL11, GEMIN2,
COL13A1, FAM162A, ADCY1, KIAA0825, CTTN, PLAAT4, UCHL5, CAMSAP1, RP2, MRGBP, ERICH4, PHKB, ST6GAL2, GDAP2, ROCK1, ARCN1, VPS50, RFESD, RCBTB2, TRIM36, NME5, DOCK4, KMT2E, IPO8, PRKRA,
MPZL2, ODAM, PTGDR, WDR43, RPS6KB1, PDZD2, SPTY2D1, COL9A1, SRGN, GPR176, SLC46A3, LARP1B, TRMT11, LPL, WNT5A, COG6, GPRASP1, KCNIP4, INKA2, TLR1, IRS2, ZNF638, RPL37, CARF, SUCO,
MARS2, IPMK, VPS13A, AKIP1, PRDX1, CGGBP1, EML5, PIK3C2A, ITPRIPL2, ZNF770, LATS2, RFX5, TKTL2, SYN2, PJA1, ARHGEF38

Link: http://www.targetscan.org/cgi-bin/targetscan/vert_70/targetscan.cgi?mirg=hsa-miR-487a
